Pathway: MAPK6 MAPK4 signaling
Species: Rattus norvegicus
Database: Reactome, Enrichment Map gene sets
Identifier: R-RNO-5687128.1
Note: members projected from human orthologs

Genes (61):
- Adrm1 (ADRM1 26S proteasome ubiquitin receptor)
- Ccnd3 (cyclin D3)
- Cdc14a (cell division cycle 14A)
- Cdc14b (cell division cycle 14B)
- Cdc42 (cell division cycle 42)
- Cdc42ep2 (CDC42 effector protein 2)
- Cdc42ep3 (CDC42 effector protein 3)
- Cdk1 (cyclin-dependent kinase 1)
- Dnajb1 (DnaJ heat shock protein family (Hsp40) member B1)
- Etv4 (ETS variant transcription factor 4)
- Foxo1 (forkhead box O1)
- Foxo3 (forkhead box O3)
- Hspb1 (heat shock protein family B (small) member 1)
- Kalrn (kalirin, RhoGEF kinase)
- Mapk4 (mitogen-activated protein kinase 4)
- Mapk6 (mitogen-activated protein kinase 6)
- Mapkapk5 (MAPK activated protein kinase 5)
- Ncoa3 (nuclear receptor coactivator 3)
- Pak1 (p21 (RAC1) activated kinase 1)
- Pak2 (p21 (RAC1) activated kinase 2)
- Pak3 (p21 (RAC1) activated kinase 3)
- Prkaca (protein kinase cAMP-activated catalytic subunit alpha)
- Prkacb (protein kinase cAMP-activated catalytic subunit beta)
- Psma1 (proteasome 20S subunit alpha 1)
- Psma2 (proteasome 20S subunit alpha 2)
- Psma3 (proteasome 20S subunit alpha 3)
- Psma4 (proteasome 20S subunit alpha 4)
- Psma5 (proteasome 20S subunit alpha 5)
- Psma6 (proteasome 20S subunit alpha 6)
- Psma7 (proteasome 20S subunit alpha 7)
- Psmb1 (proteasome 20S subunit beta 1)
- Psmb2 (proteasome 20S subunit beta 2)
- Psmb3 (proteasome 20S subunit beta 3)
- Psmb4 (proteasome 20S subunit beta 4)
- Psmb5 (proteasome 20S subunit beta 5)
- Psmb6 (proteasome 20S subunit beta 6)
- Psmb6l1 (proteasome 20S subunit beta 6 like 1)
- Psmb7 (proteasome 20S subunit beta 7)
- Psmc1 (proteasome 26S subunit, ATPase 1)
- Psmc2 (proteasome 26S subunit, ATPase 2)
- Psmc3 (proteasome 26S subunit, ATPase 3)
- Psmc4 (proteasome 26S subunit, ATPase 4)
- Psmc5 (proteasome 26S subunit, ATPase 5)
- Psmc6 (proteasome 26S subunit, ATPase 6)
- Psmd1 (proteasome 26S subunit, non-ATPase 1)
- Psmd11 (proteasome 26S subunit, non-ATPase 11)
- Psmd12 (proteasome 26S subunit, non-ATPase 12)
- Psmd13 (proteasome 26S subunit, non-ATPase 13)
- Psmd14 (proteasome 26S subunit, non-ATPase 14)
- Psmd2 (proteasome 26S subunit ubiquitin receptor, non-ATPase 2)
- Psmd3 (proteasome 26S subunit, non-ATPase 3)
- Psmd6 (proteasome 26S subunit, non-ATPase 6)
- Psmd7 (proteasome 26S subunit, non-ATPase 7)
- Psmd8 (proteasome 26S subunit, non-ATPase 8)
- Rac1 (Rac family small GTPase 1)
- Rps27a (ribosomal protein S27a)
- Septin7 (septin 7)
- Ubb (ubiquitin B)
- Ubbl1 (ubiquitin B like 1)
- Ubc (ubiquitin C)
- Xpo1 (exportin 1)
